Organism: Sus scrofa
Source: Gene Ontology annotations
Aspect: molecular function
Evidence codes: IBA biological aspect of ancestor; IEA electronic annotation; ISS sequence or structural similarity

Genes annotated directly (6):
- FAS (Fas cell surface death receptor): enables, IBA; IEA
- TNFRSF11A (TNF receptor superfamily member 11a): enables, IBA; IEA
- TNFRSF18 (TNF receptor superfamily member 18): enables, IEA
- TNFRSF1A (TNF receptor superfamily member 1A): enables, IEA; IBA; ISS
- TNFRSF1B (TNF receptor superfamily member 1B): enables, IEA; IBA
- TNFRSF4 (TNF receptor superfamily member 4): enables, IEA; IBA

GO term: tumor necrosis factor receptor activity
Combining with tumor necrosis factor, a proinflammatory cytokine produced by monocytes and macrophages, to initiate a change in cell function.
Identifier: GO:0005031
Synonyms: TNF receptor activity; tumor necrosis factor-activated receptor activity
Parent terms: is a death receptor activity
